abnormal vitreous body morphology
Mus musculus, Mouse Genome Informatics, Mammalian Phenotype annotations of single-gene genotypes

any structural anomaly of the transparent, semigelatinous substance that fills the cavity behind the crystalline lens of the eye and in front of the retina

Identifier: MP:0002699
Synonyms: abnormal corpus vitreum; abnormal hyaloid body; abnormal vitreal body; abnormal vitreum; vitreous abnormalities; vitreous body abnormalities
Parent terms: is a abnormal posterior eye segment morphology
Child terms with annotated genes: persistence of hyaloid vascular system (212); increased opacity of vitreous body (5); vitreal fibroplasia (7); vitreous body deposition (8); abnormal primary vitreous morphology (7)

Genes whose perturbation gives this phenotype (217):
- Il9r: Il9r<em1(IMPC)Mbp>/Il9r<em1(IMPC)Mbp>
- Nifk: Nifk<em1(IMPC)Mbp>/Nifk<+>
- Ggps1: Ggps1<tm1b(EUCOMM)Wtsi>/Ggps1<+>
- Eloa: Eloa<em1(IMPC)Mbp>/Eloa<+>
- Tspan32: Tspan32<em1(IMPC)Mbp>/Tspan32<em1(IMPC)Mbp>
- Serping1: Serping1<em1(IMPC)Mbp>/Serping1<em1(IMPC)Mbp>
- Gnptg: Gnptg<em1(IMPC)Mbp>/Gnptg<em1(IMPC)Mbp>
- Jak3: Jak3<em1(IMPC)Mbp>/Jak3<+>
- Nell1: Nell1<em1(IMPC)Mbp>/Nell1<em1(IMPC)Mbp>
- Fkrp: Fkrp<tm1Scbr>/Fkrp<tm1Scbr> PMID:19155270
- Gpsm2: Gpsm2<tm1b(EUCOMM)Wtsi>/Gpsm2<+>
- Adamts18: Adamts18<tm1.1(KOMP)Vlcg>/Adamts18<tm1.1(KOMP)Vlcg>
- Nectin3: Nectin3<tm1Ytk>/Nectin3<tm1Ytk> PMID:15728677; Nectin3<tm1Ytk>/Nectin3<tm1Ytk> PMID:21769484
- Saxo1: Saxo1<tm1b(EUCOMM)Hmgu>/Saxo1<tm1b(EUCOMM)Hmgu>
- Zbtb16: Zbtb16<em1(IMPC)Mbp>/Zbtb16<em1(IMPC)Mbp>
- Rrp1b (ribosomal RNA processing 1B): Rrp1b<tm2b(EUCOMM)Hmgu>/Rrp1b<tm2b(EUCOMM)Hmgu>
- Pfkm: Pfkm<em1(IMPC)Mbp>/Pfkm<+>
- Celsr1: Celsr1<em1(IMPC)Mbp>/Celsr1<+>
- Nol3 (nucleolar protein 3 (apoptosis repressor with CARD domain)): Nol3<em1(IMPC)Mbp>/Nol3<em1(IMPC)Mbp>
- Drgx: Drgx<em1(IMPC)Mbp>/Drgx<+>
- Stx5a: Stx5a<tm1b(EUCOMM)Hmgu>/Stx5a<+>
- Slc37a2: Slc37a2<em1(IMPC)Mbp>/Slc37a2<em1(IMPC)Mbp>
- Sarnp: Sarnp<tm1b(EUCOMM)Hmgu>/Sarnp<+>
- AA986860: AA986860<em1(IMPC)Mbp>/AA986860<em1(IMPC)Mbp>
- Adamts6: Adamts6<em1(IMPC)Mbp>/Adamts6<+>
- Bmp4: Bmp4<tm1Blh>/Bmp4<+> PMID:11722794
- Plxna4: Plxna4<em1(IMPC)Mbp>/Plxna4<em1(IMPC)Mbp>
- Zfp280c: Zfp280c<em1(IMPC)Hmgu>/Y
- Pdp1: Pdp1<em1(IMPC)Mbp>/Pdp1<em1(IMPC)Mbp>
- Coq6: Coq6<tm1b(EUCOMM)Hmgu>/Coq6<+>
- Clca2: Clca2<em1(IMPC)Mbp>/Clca2<em1(IMPC)Mbp>
- Chsy1: Chsy1<em1(IMPC)Mbp>/Chsy1<em1(IMPC)Mbp>
- Kat8: Kat8<em1(IMPC)Mbp>/Kat8<+>
- Mmp2: Mmp2<em1(IMPC)Mbp>/Mmp2<em1(IMPC)Mbp>
- Mmd: Mmd<em1(IMPC)Hmgu>/Mmd<em1(IMPC)Hmgu>
- Stim1: Stim1<em1(IMPC)Mbp>/Stim1<+>
- Pcsk1: Pcsk1<tm1b(EUCOMM)Wtsi>/Pcsk1<+>
- Taar8b: Taar8b<em1(IMPC)Mbp>/Taar8b<em1(IMPC)Mbp>
- Tnfrsf11b: Tnfrsf11b<em1(IMPC)Mbp>/Tnfrsf11b<em1(IMPC)Mbp>
- Chrnd: Chrnd<em1(IMPC)Mbp>/Chrnd<+>
- Zdhhc14: Zdhhc14<em1(IMPC)Mbp>/Zdhhc14<em1(IMPC)Mbp>
- Phkg1: Phkg1<tm1.1(KOMP)Vlcg>/Phkg1<tm1.1(KOMP)Vlcg>
- Nos2: Nos2<tm1Mrl>/Nos2<tm1Mrl> PMID:11254671
- Pramel13: Pramel13<em1(IMPC)Mbp>/Pramel13<em1(IMPC)Mbp>
- Cd36: Cd36<em1(IMPC)Mbp>/Cd36<em1(IMPC)Mbp>
- Ifngr1: Ifngr1<em1(IMPC)Mbp>/Ifngr1<em1(IMPC)Mbp>
- Spz1: Spz1<em1(IMPC)Mbp>/Spz1<em1(IMPC)Mbp>
- Gapdh: Gapdh<em1(IMPC)Mbp>/Gapdh<+>
- Slit2: Slit2<em1(IMPC)Mbp>/Slit2<+>
- Fpr3: Fpr3<tm1b(EUCOMM)Hmgu>/Fpr3<tm1b(EUCOMM)Hmgu>
- Gas1: Gas1<tm1Fan>/Gas1<tm1Fan> PMID:11456441
- Vsx2: Vsx2<tm1.1Eml>/Vsx2<tm1.1Eml> PMID:23028343
- Adamts10: Adamts10<em1Jku>/Adamts10<em1Jku> PMID:34424262
- Lim2 (lens intrinsic membrane protein 2): Lim2<To3>/Lim2<To3> PMID:9238094
- Rbm20: Rbm20<em1(IMPC)Mbp>/Rbm20<em1(IMPC)Mbp>
- Akap13: Akap13<em1(IMPC)Mbp>/Akap13<em1(IMPC)Mbp>
- Fads6: Fads6<tm1b(EUCOMM)Wtsi>/Fads6<tm1b(EUCOMM)Wtsi>
- Ankrd46: Ankrd46<em1(IMPC)Mbp>/Ankrd46<em1(IMPC)Mbp>
- Plac8: Plac8<tm1b(EUCOMM)Hmgu>/Plac8<tm1b(EUCOMM)Hmgu>
- Pdhx: Pdhx<tm1b(EUCOMM)Hmgu>/Pdhx<+>
- Mapk6: Mapk6<em1(IMPC)Mbp>/Mapk6<+>
- Vps13b: Vps13b<tm1.2Ics>/Vps13b<tm1.2Ics> PMID:32915983
- Ssr1: Ssr1<em1(IMPC)Mbp>/Ssr1<+>
- Nt5e: Nt5e<em1(IMPC)Mbp>/Nt5e<em1(IMPC)Mbp>
- Aif1: Aif1<tm1.1(KOMP)Wtsi>/Aif1<tm1.1(KOMP)Wtsi>
- Bmpr1b: Bmpr1b<em1(IMPC)Mbp>/Bmpr1b<em1(IMPC)Mbp>
- Bltp1: Bltp1<tm1b(EUCOMM)Hmgu>/Bltp1<+>
- Maf: Maf<em1(IMPC)Mbp>/Maf<+>
- Sh3tc1: Sh3tc1<tm1b(EUCOMM)Hmgu>/Sh3tc1<tm1b(EUCOMM)Hmgu>
- Satb1: Satb1<tm1b(EUCOMM)Hmgu>/Satb1<+>
- Got2 (glutamatic-oxaloacetic transaminase 2, mitochondrial): Got2<em1(IMPC)Mbp>/Got2<+>
- Stat4: Stat4<em1(IMPC)Mbp>/Stat4<em1(IMPC)Mbp>
- Dis3: Dis3<tm1e.1(EUCOMM)Hmgu>/Dis3<+>
- Aspn: Aspn<tm1b(EUCOMM)Hmgu>/Aspn<tm1b(EUCOMM)Hmgu>
- Tmem50b: Tmem50b<tm1b(EUCOMM)Wtsi>/Tmem50b<tm1b(EUCOMM)Wtsi>
- Cacna2d2: Cacna2d2<em1(IMPC)Mbp>/Cacna2d2<+>
- Taar3: Taar3<em1(IMPC)Mbp>/Taar3<em1(IMPC)Mbp>
- Cyp7a1: Cyp7a1<tm1b(EUCOMM)Wtsi>/Cyp7a1<tm1b(EUCOMM)Wtsi>
- Cbs: Cbs<tm1Unc>/Cbs<+> PMID:25016930
- Oprl1: Oprl1<em1(IMPC)Mbp>/Oprl1<em1(IMPC)Mbp>
- Tgds: Tgds<em1(IMPC)Mbp>/Tgds<+>
- Farp1: Farp1<tm1b(EUCOMM)Hmgu>/Farp1<tm1b(EUCOMM)Hmgu>
- Tmem145: Tmem145<em1(IMPC)Mbp>/Tmem145<em1(IMPC)Mbp>
- Man2a1: Man2a1<em1(IMPC)Hmgu>/Man2a1<em1(IMPC)Hmgu>
- Tspan8: Tspan8<em1(IMPC)Hmgu>/Tspan8<em1(IMPC)Hmgu>
- Sack1b (scaffolding CK1 anchoring protein B): Fam83b<em1(IMPC)Mbp>/Fam83b<em1(IMPC)Mbp>
- S100a3 (S100 calcium binding protein A3): S100a3<em1(IMPC)Mbp>/S100a3<em1(IMPC)Mbp>
- Fa2h: Fa2h<em1(IMPC)Mbp>/Fa2h<em1(IMPC)Mbp>
- Alas1: Alas1<em1(IMPC)Mbp>/Alas1<+>
- Il36rn: Il36rn<em1(IMPC)Mbp>/Il36rn<em1(IMPC)Mbp>
- Cartpt: Cartpt<em1(IMPC)Mbp>/Cartpt<em1(IMPC)Mbp>
- Gna15: Gna15<em1(IMPC)Mbp>/Gna15<em1(IMPC)Mbp>
- Vwa8: Vwa8<tm1b(EUCOMM)Wtsi>/Vwa8<tm1b(EUCOMM)Wtsi>
- Pdcd7: Pdcd7<em1(IMPC)Mbp>/Pdcd7<+>
- Chordc1: Chordc1<em1(IMPC)Mbp>/Chordc1<+>
- Cdnf: Cdnf<em1(IMPC)Hmgu>/Cdnf<em1(IMPC)Hmgu>
- Bag5: Bag5<em1(IMPC)Mbp>/Bag5<em1(IMPC)Mbp>
- Srr: Srr<em1(IMPC)Mbp>/Srr<em1(IMPC)Mbp>
- Pi16 (peptidase inhibitor 16): Pi16<em1(IMPC)Mbp>/Pi16<em1(IMPC)Mbp>
- St8sia6: St8sia6<em1(IMPC)Mbp>/St8sia6<em1(IMPC)Mbp>
- Large1: Large1<vls>/Large1<vls> PMID:16111892
- 2610008E11Rik: 2610008E11Rik<em1(IMPC)Mbp>/2610008E11Rik<em1(IMPC)Mbp>
- Ebf2: Ebf2<em1(IMPC)Mbp>/Ebf2<+>
- Gsta4: Gsta4<tm1b(EUCOMM)Hmgu>/Gsta4<tm1b(EUCOMM)Hmgu>
- Plcb1: Plcb1<em1(IMPC)Mbp>/Plcb1<+>
- a: a<em1(IMPC)Mbp>/a<em1(IMPC)Mbp>
- Adamts12: Adamts12<em1(IMPC)Mbp>/Adamts12<em1(IMPC)Mbp>
- Elapor1: Elapor1<tm1b(EUCOMM)Hmgu>/Elapor1<+>
- Atg14: Atg14<em1(IMPC)Mbp>/Atg14<+>
- Spryd3: Spryd3<tm1b(EUCOMM)Hmgu>/Spryd3<tm1b(EUCOMM)Hmgu>
- Dnase1l3: Dnase1l3<em1(IMPC)Mbp>/Dnase1l3<em1(IMPC)Mbp>
- Klk5: Klk5<tm2b(KOMP)Wtsi>/Klk5<tm2b(KOMP)Wtsi>
- Zc3h11a: Zc3h11a<em1(IMPC)Mbp>/Zc3h11a<+>
- Gne: Gne<em1(IMPC)Mbp>/Gne<+>
- Mp: Mp/Mp<+> PMID:24348270; Mp/Mp PMID:24348270
- Fah (fumarylacetoacetate hydrolase): Fah<em1(IMPC)Mbp>/Fah<+>
- Malrd1: Malrd1<em1(IMPC)Mbp>/Malrd1<em1(IMPC)Mbp>
- Ndufs1: Ndufs1<tm1b(EUCOMM)Hmgu>/Ndufs1<+>
- Slc44a3: Slc44a3<tm1b(EUCOMM)Wtsi>/Slc44a3<tm1b(EUCOMM)Wtsi>
- Nup210: Nup210<em1(IMPC)Mbp>/Nup210<em1(IMPC)Mbp>
- Fkbp4: Fkbp4<em1(IMPC)Mbp>/Fkbp4<em1(IMPC)Mbp>
- Fst (follistatin): Fst<em1(IMPC)Wtsi>/Fst<+>
- Shank1: Shank1<em1(IMPC)Mbp>/Shank1<em1(IMPC)Mbp>
- Kif13a: Kif13a<em1(IMPC)Mbp>/Kif13a<em1(IMPC)Mbp>
- Trp53inp2: Trp53inp2<em1(IMPC)Mbp>/Trp53inp2<em1(IMPC)Mbp>
- Ndp: Ndp<tm1Wbrg>/Y PMID:8789439
- Eef1d: Eef1d<em1(IMPC)Mbp>/Eef1d<+>
- 2610028H24Rik (RIKEN cDNA 2610028H24 gene): 2610028H24Rik<em1(IMPC)Mbp>/2610028H24Rik<em1(IMPC)Mbp>
- Itga6: Itga6<tm1Egl>/Itga6<tm1Egl> PMID:9742403
- Mtap: Mtap<em1(IMPC)Mbp>/Mtap<+>
- Hmbs (hydroxymethylbilane synthase): Hmbs<tm1b(EUCOMM)Hmgu>/Hmbs<+>
- Slc7a11: Slc7a11<tm1b(EUCOMM)Wtsi>/Slc7a11<tm1b(EUCOMM)Wtsi>
- Disc1: Disc1<em1(IMPC)Mbp>/Disc1<em1(IMPC)Mbp>
- Fgfr1op2: Fgfr1op2<em1(IMPC)Mbp>/Fgfr1op2<+>
- Adgrl4: Adgrl4<em1(IMPC)Mbp>/Adgrl4<em1(IMPC)Mbp>
- Ror2: Ror2<em1(IMPC)Mbp>/Ror2<+>
- Mei4: Mei4<em1(IMPC)Mbp>/Mei4<em1(IMPC)Mbp>
- Crmp1: Crmp1<em1(IMPC)Mbp>/Crmp1<em1(IMPC)Mbp>
- Cln8: Cln8<em1(IMPC)Mbp>/Cln8<em1(IMPC)Mbp>
- Eppin: Eppin<em1(IMPC)Mbp>/Eppin<em1(IMPC)Mbp>
- Galk2: Galk2<tm1b(EUCOMM)Hmgu>/Galk2<tm1b(EUCOMM)Hmgu>
- Grik3: Grik3<em1(IMPC)Mbp>/Grik3<em1(IMPC)Mbp>
- Nmf128: Nmf128/?
- Msh3: Msh3<em1(IMPC)Mbp>/Msh3<em1(IMPC)Mbp>
- Pcnt (pericentrin (kendrin)): Pcnt<em1(IMPC)Mbp>/Pcnt<+>
- Il9: Il9<em1(IMPC)Mbp>/Il9<em1(IMPC)Mbp>
- S100a1: S100a1<em1(IMPC)Mbp>/S100a1<em1(IMPC)Mbp>
- Sptan1 (spectrin alpha, non-erythrocytic 1): Sptan1<em1(IMPC)Mbp>/Sptan1<+>
- Atp1b1: Atp1b1<em1(IMPC)Mbp>/Atp1b1<+>
- Mettl5: Mettl5<em1Schne>/Mettl5<em1Schne> PMID:32217665; Mettl5<em1(IMPC)Hmgu>/Mettl5<em1(IMPC)Hmgu>
- Fbxo5: Fbxo5<em1(IMPC)Mbp>/Fbxo5<+>
- Rspo1: Rspo1<tm2b(KOMP)Wtsi>/Rspo1<tm2b(KOMP)Wtsi>
- Uggt1: Uggt1<em1(IMPC)Mbp>/Uggt1<+>
- Tmem225: Tmem225<em1(IMPC)Mbp>/Tmem225<em1(IMPC)Mbp>
- Abhd6: Abhd6<em1(IMPC)Mbp>/Abhd6<em1(IMPC)Mbp>
- Thbs2: Thbs2<em1(IMPC)Mbp>/Thbs2<em1(IMPC)Mbp>
- Spred2: Spred2<em1(IMPC)Mbp>/Spred2<em1(IMPC)Mbp>
- Chchd2 (coiled-coil-helix-coiled-coil-helix domain containing 2): Chchd2<em1(IMPC)Mbp>/Chchd2<em1(IMPC)Mbp>
- Cthrc1: Cthrc1<em1(IMPC)Mbp>/Cthrc1<em1(IMPC)Mbp>
- Apcdd1: Apcdd1<em1(IMPC)Mbp>/Apcdd1<em1(IMPC)Mbp>
- Pax6 (paired box 6): Pax6<132-14Neu>/Pax6<132-14Neu> PMID:9166583
- C1qtnf1: C1qtnf1<em1(IMPC)Mbp>/C1qtnf1<em1(IMPC)Mbp>
- Aldh1a3: Aldh1a3<tm1Gdu>/Aldh1a3<tm1Gdu> PMID:16611695
- Galnt13: Galnt13<em1(IMPC)Mbp>/Galnt13<em1(IMPC)Mbp>
- Tmeff2: Tmeff2<em1(IMPC)Hmgu>/Tmeff2<+>
- Kirrel1: Kirrel1<em1(IMPC)Mbp>/Kirrel1<+>
- C1ra: C1ra<tm1.1(KOMP)Vlcg>/C1ra<tm1.1(KOMP)Vlcg>
- Dnm1l: Dnm1l<tm1b(KOMP)Wtsi>/Dnm1l<+>
- Lama1: Lama1<nmf223>/Lama1<nmf223> PMID:20048158
- Slc10a1 (solute carrier family 10 (sodium/bile acid cotransporter family), member 1): Slc10a1<em1(IMPC)Mbp>/Slc10a1<em1(IMPC)Mbp>
- Fam162a: Fam162a<tm1b(EUCOMM)Hmgu>/Fam162a<tm1b(EUCOMM)Hmgu>
- Xdh: Xdh<em1(IMPC)Mbp>/Xdh<+>
- Tle3: Tle3<em1(IMPC)Mbp>/Tle3<em1(IMPC)Mbp>
- Pign: Pign<em1(IMPC)Mbp>/Pign<+>
- Sphk1: Sphk1<em1(IMPC)Mbp>/Sphk1<em1(IMPC)Mbp>
- Capn12: Capn12<tm1b(EUCOMM)Hmgu>/Capn12<tm1b(EUCOMM)Hmgu>
- Padi4: Padi4<em1(IMPC)Mbp>/Padi4<em1(IMPC)Mbp>
- Ahctf1: Ahctf1<em1(IMPC)Hmgu>/Ahctf1<+>
- Ankrd11: Ankrd11<tm1b(EUCOMM)Wtsi>/Ankrd11<+>
- Hacd3: Hacd3<em1(IMPC)Mbp>/Hacd3<em1(IMPC)Mbp>
- Hpdl (4-hydroxyphenylpyruvate dioxygenase-like): Hpdl<em1(IMPC)Mbp>/Hpdl<+>
- Tulp2: Tulp2<em1(IMPC)Mbp>/Tulp2<em1(IMPC)Mbp>
- Dhx8: Dhx8<em1(IMPC)Mbp>/Dhx8<+>
- 5730455P16Rik: 5730455P16Rik<em1(IMPC)Mbp>/5730455P16Rik<em1(IMPC)Mbp>
- Dnaja2: Dnaja2<em1(IMPC)Mbp>/Dnaja2<+>
- Cant1: Cant1<tm1b(EUCOMM)Hmgu>/Cant1<+>
- Rnps1: Rnps1<em1(IMPC)Hmgu>/Rnps1<+>
- Mitf: Mitf<mi-di>/Mitf<mi-di> PMID:4092923
- Nthl1: Nthl1<em1(IMPC)Mbp>/Nthl1<em1(IMPC)Mbp>
- Ctrc: Ctrc<tm1b(EUCOMM)Hmgu>/Ctrc<tm1b(EUCOMM)Hmgu>
- Gnptab: Gnptab<em1(IMPC)Mbp>/Gnptab<+>
- Casp2: Casp2<em1(IMPC)Mbp>/Casp2<em1(IMPC)Mbp>
- Arf3: Arf3<tm1b(EUCOMM)Hmgu>/Arf3<tm1b(EUCOMM)Hmgu>
- Parp4: Parp4<em1(IMPC)Mbp>/Parp4<em1(IMPC)Mbp>
- Pllp: Pllp<tm1(KOMP)Vlcg>/Pllp<tm1(KOMP)Vlcg>
- Cdk5rap3: Cdk5rap3<tm1b(EUCOMM)Hmgu>/Cdk5rap3<+>
- Ccn3: Ccn3<em1(IMPC)Mbp>/Ccn3<em1(IMPC)Mbp>
- Zfp469: Zfp469<em1(IMPC)Mbp>/Zfp469<em1(IMPC)Mbp>
- Col18a1: Col18a1<tm1Hms>/Col18a1<tm1Hms> PMID:11927538
- Grik5: Grik5<em1(IMPC)Mbp>/Grik5<em1(IMPC)Mbp>
- Il25: Il25<em1(IMPC)Mbp>/Il25<em1(IMPC)Mbp>
- Mc5r: Mc5r<em1(IMPC)Mbp>/Mc5r<em1(IMPC)Mbp>
- Ccdc25 (coiled-coil domain containing 25): Ccdc25<em1(IMPC)Mbp>/Ccdc25<+>
- Bex3: Bex3<em1(IMPC)Mbp>/Y; Bex3<em1(IMPC)Mbp>/Bex3<em1(IMPC)Mbp>
- Ppia: Ppia<em1(IMPC)Mbp>/Ppia<em1(IMPC)Mbp>
- Pdlim7: Pdlim7<em1(IMPC)Mbp>/Pdlim7<em1(IMPC)Mbp>
- Rbm10: Rbm10<em1(IMPC)Mbp>/Rbm10<+>
- Taar8c: Taar8c<em1(IMPC)Mbp>/Taar8c<em1(IMPC)Mbp>
- Arih1: ari/ari PMID:21769484
- Glipr1: Glipr1<em1(IMPC)Hmgu>/Glipr1<em1(IMPC)Hmgu>
- Nectin1 (nectin cell adhesion molecule 1): Nectin1<tm1Ytk>/Nectin1<tm1Ytk> PMID:15728677
- Tctn1: Tctn1<em1(IMPC)Mbp>/Tctn1<+>
- Nbas: Nbas<tm1b(EUCOMM)Hmgu>/Nbas<+>
- Sowaha: Sowaha<em1(IMPC)Mbp>/Sowaha<em1(IMPC)Mbp>
- Rtn4rl2: Rtn4rl2<em1(IMPC)Mbp>/Rtn4rl2<em1(IMPC)Mbp>
- Cxcr4: Cxcr4<em1(IMPC)Mbp>/Cxcr4<+>
- Lat: Lat<em1(IMPC)Ics>/Lat<em1(IMPC)Ics>

Further genes annotated to more specific terms (181):
Crabp1, Msx2, Apaf1, Akr1d1, Frmd6, Klf7, Rabgap1, Lactb, Rab19, Ints15, Kat14, Eef1akmt2, Zfp423, Casz1, Xbp1, Mapt, Atf7, Angpt2, Rfk, Myo10, Zfc3h1, Rab11a, Sesn1, Aptx, Mettl23,
Agap1, Tat, Tomm40, Sox4, Kansl1l, Tbc1d5, Emilin3, Ttr, Hmmr, Chrnb2, Pxdn, Tmcc2, Lrp5, Spin1, Fhip2a, Mrpl18, Cyb561a3, Tspan12, Irgc, Top2b, Nadk2, Gfpt1, Kctd1, Cstf3, Dnase1l2,
Cth, Rbl2, Msi2, Slc6a20b, Cldn13, Hmbox1, Col4a1, Rarb, Kifc2, Cdkn2a, nmf131, Lmcd1, Orc6, Hnf4a, Stra6, Ostf1, Tgm6, Rab3gap2, Rusc1, Fancd2, Rpgrip1, Septin2, Tusc3, Ncor2, Mocs2,
Calhm2, Ylpm1, Ntf5, Alg11, Prkd2, Ccbe1, Dnai7, Dst, Csnk1g2, Atn1, Elp4, Fam120b, Ugt2b38, Foxn2, Pip5k1c, U2af1, Zswim6, Ptpru, Zfp930, Stk35, Rpl24, Pygo2, Lpp, Vangl2, Tbx1,
Ccnt1, Asxl1, Prc1, Usp38, Tcf21, Cidec, Ints10, Tada1, Fzd4, Gnpat, Clstn1, Zbtb12, Klhdc10, Txnl1, Zbtb4, Rcn1, Rxra, Nucks1, Sostdc1, Vcan, Hsbp1l1, Hacd1, Alox15, Rad51ap1, Ryk,
Tph2, Cbx2, Qars1, Myo7a, Stmn4, Rxfp3, Pcdh18, Ncoa3, Sema3e, Vegfa, Synj1, Ric8a, Ptpn18, Thop1, Lef1, Notch2, Riok3, Adamtsl4, Clec5a, Spi1, Dbnl, Cyba, Mynn, Nt5dc1, Cyp4f14,
Arhgap44, Nr2e1, Gmps, Tgfb2, Col4a5, Trp53, Rbp4, Cox5b, Eif2s2, Fbxo30, Slc25a30, Ift81, Wnt2b, Ptma, Syde1, Pdzrn3, Etfb, Bcorl1, Prkcz, Nr2f1, Dnajb11, Sox30, Zbtb43, Rbbp8nl, Atp11b,
Fgd5, Dnmt3l, Gabrg2, Klhl12, Mfsd1, R3hcc1l
